Organism: Homo sapiens
Source: ChEA3 tissue library, upper GI
Content: genes co-expressed with the factor in samples of this tissue

Co-expressed genes (300):
TMEM114, LHFPL1, RP11-163O19.8, INHBB, MAGEB2, MAGEC1, MAGEB1, EZHIP, PRSS56, NDRG1, COL9A3, ITLN2, MAGEC2, SPINK6, FTHL17, AC012512.1, PAGE2B, FOXR2, ECEL1, CST1, BPIFB4, H1-9P, VCX3A, MAGEA11, PCSK1,
KRT75, ROS1, PROKR2, RP11-555K2.2, PRKCSH, IGFBP2, SLAMF9, WWP2, GBA3, COL2A1, AP000593.5, TNFRSF18, BCRP9, KRTAP19-1, SLC6A10P, KRT17P2, PPP6R3, HOMER2P1, PES1P1, UGT3A2, KRT17P1, PRSS33, RP11-738O11.13, RP11-495P10.9, SFRP1,
CYP4F32P, AC103563.3, CTD-2318O12.1, COL10A1, RP11-555K2.1, MATN4, COL7A1, RP11-514P8.6, PAGE2, CTC-295J13.3, RP11-677M14.5, TNP1, TRIM51EP, VCX3B, AC024937.6, COL11A2, AC090954.5, NXF2B, AC005682.6, PPFIA1, COXFA4L2, PTP4A1, NCBP2, CALR, PGK1,
CPT1A, C1QTNF12, CTTN, AZGP1, RP11-22B23.2, MLLT10P1, FOXO1B, RP11-359P18.1, SCPEP1, ENO1, U82695.9, HNRNPA1P46, ACTBP8, KRT17, VCX, GJA1, RP1-142F18.2, C20orf202, LGR5, AMTN, KRT6B, DNAJB11, IGFBP5, EPYC, TRIM29,
HEPN1, RP11-598D12.4, BNIP3P17, S100A9, CXCL9, PPDPFL, MMP7, RP11-554D14.4, RP1-229K20.5, MRPL21, KRT4, RP11-652G5.2, RHCG, RUFY4, C2orf69P1, CD1A, FCN2, PDIA6, CFHR4, SDC1, CIAO2AP2, KRT13, SPINK13, IVL, SOX9,
OR2H2, PPFIA4, CAPNS2, FBXO39, B3GNT5, SBSN, CLDN1, KRTAP20-2, TGM3, EIF2B5, FABP5P7, GOLGA8A, TDRD5, C5orf58, ASNSP1, RP11-266L9.6, CD207, IL36R, RP11-927P21.4, NXF2, GAPDH, PKP1, RP11-81M19.3, BCAP31P2, BANF1P2,
CBY3, TP53TG3F, CDKN2A, CD109, RP11-513O17.1, ALDOA, RP11-599J14.2, CAPN14, ACP5, KLK11, ACTL6A, PDCD1, TREM1, CRYAA, BCAP31P1, ALX1, LIPI, GPNMB, MSGN1, IGHVIII-38-1, MUC21, SLAMF6P1, CARD17P, S100A14, PPL,
SFN, RHOXF1, ADH7, TXNRD3, MAB21L4, BHLHE40, PGLYRP3, TNK2, CRHR1, VAV3, HR, ADGRF4, SERPINB3, OR9K1P, S100A8, A2ML1, RP11-1094M14.8, GXYLT1P3, MUC20P1, S100A16, TENT5B, DUOXA1, RARRES2P6, TFRC, PI3,
IL1RN, FP325317.1, KLK12, SERPINB13, SLURP1, GNAS, DUX4L27, SERPINB12, CRNN, PRPF19, HK2, OBSL1, FABP12, RP1-20N18.4, RP4-816N1.8, COL9A2, XG, BCAM, APH1A, IRX1, SERPINB1, LAMP2, LYNX1, EMP1, GTF2IP6,
LYPD3, GBP6, CLCN1, TGM1, RP4-713B5.2, RP11-50D9.4, SLC39A2, KRT16P1, RHBDL1, TP53TG3GP, PERP, FBXL21P, ALDOC, CYSRT1, NIBAN2, CSTP1, LAMB3, GALNT14, FKBP9, OVOL3, CRLF1, OTOF, KRT81, KRT33A, ROPN1,
ANXA1, GRN, ARID3C, GJB6, TMPRSS11A, SPA17P1, KRT6A, PPAN-P2RY11, DSG3, PLOD3, OTOP3, OR11H13P, EVPL, CYP2A13, GNA15, CRYBG2, IGLV5-52, GPR15, KRT16P3, OBP2A, SPINK5, VSIG10L, KRT15, RP11-30H9.1, GPR150,
IGFBP4, APOD, KRT36, TTC22, GRHL3, GJB2, NCCRP1, RP11-368M16.10, LIPM, FADD, AC080125.1, RP11-168A11.4, CLCA4, DACT2, ALDH3A1, MPZL2, SPRR1A, PRSS27, RHOT2, CRABP2, IFFO2, EPS8L2, FKBP8, FAM194C, CYP4B1

Transcription factor: IRX6 (iroquois homeobox 6)
